# idiopathic scoliosis

Organism: Homo sapiens
Source: Rat Genome Database disease ontology annotations
Evidence codes: IAGP association of genotype and phenotype; ISS sequence or structural similarity

A scoliosis with no known cause.

Genes annotated directly (9):
- POC5 (POC5 centriolar protein): IAGP from ClinVar
- CHD7 (chromodomain helicase DNA binding protein 7): IAGP from ClinVar PMID:25741868
- FNDC1 (fibronectin type III domain containing 1): IAGP from ClinVar
- CELSR2 (cadherin EGF LAG seven-pass G-type receptor 2): IAGP from ClinVar PMID:25741868
- MAPK7 (mitogen-activated protein kinase 7): IAGP from ClinVar PMID:28714182
- SLC6A9 (solute carrier family 6 member 9): IAGP from ClinVar; IAGP from ClinVar PMID:28492532 | susceptibility, IAGP from OMIM
- KIF7 (kinesin family member 7): IAGP from ClinVar PMID:21552264
- AR (androgen receptor): IAGP from ClinVar
- GREB1L (GREB1 like retinoic acid receptor coactivator): IAGP from ClinVar PMID:25741868

Genes annotated directly: ISS from MouseDO (5):
- ADGRG6 (adhesion G protein-coupled receptor G6)
- PTPN11 (protein tyrosine phosphatase non-receptor type 11)
- RUNX3 (RUNX family transcription factor 3)
- PRMT5 (protein arginine methyltransferase 5)
- MBTPS1 (membrane bound transcription factor peptidase, site 1)

Identifier: DOID:0060250
Parent terms: is a scoliosis
